Organism: Homo sapiens
Source: miEAA, GO Annotations indirect mature

microRNAs (701):
hsa-let-7a-5p, hsa-let-7b-5p, hsa-let-7c-5p, hsa-let-7d-5p, hsa-let-7e-5p, hsa-let-7f-5p, hsa-let-7g-3p, hsa-let-7g-5p, hsa-let-7i-5p, hsa-miR-1-3p, hsa-miR-100-3p, hsa-miR-101-3p, hsa-miR-101-5p, hsa-miR-105-5p, hsa-miR-106a-3p, hsa-miR-106a-5p, hsa-miR-106b-3p, hsa-miR-106b-5p, hsa-miR-107, hsa-miR-10a-5p, hsa-miR-10b-5p, hsa-miR-1199-5p, hsa-miR-1208, hsa-miR-122-5p, hsa-miR-1224-3p,
hsa-miR-1225-3p, hsa-miR-1228-3p, hsa-miR-1229-5p, hsa-miR-1233-3p, hsa-miR-1234-3p, hsa-miR-1236-3p, hsa-miR-124-3p, hsa-miR-1245a, hsa-miR-1247-3p, hsa-miR-1247-5p, hsa-miR-1249-5p, hsa-miR-1251-3p, hsa-miR-1251-5p, hsa-miR-125a-5p, hsa-miR-126-3p, hsa-miR-1260b, hsa-miR-1261, hsa-miR-1262, hsa-miR-1265, hsa-miR-127-3p, hsa-miR-1271-5p, hsa-miR-1273h-5p, hsa-miR-1277-5p, hsa-miR-128-3p, hsa-miR-1287-3p,
hsa-miR-1293, hsa-miR-1294, hsa-miR-1303, hsa-miR-1304-3p, hsa-miR-1304-5p, hsa-miR-1305, hsa-miR-130b-5p, hsa-miR-1321, hsa-miR-1322, hsa-miR-1323, hsa-miR-1343-5p, hsa-miR-135b-3p, hsa-miR-136-5p, hsa-miR-138-1-3p, hsa-miR-138-5p, hsa-miR-139-5p, hsa-miR-140-5p, hsa-miR-141-5p, hsa-miR-142-5p, hsa-miR-145-5p, hsa-miR-146a-5p, hsa-miR-146b-5p, hsa-miR-147a, hsa-miR-148b-3p, hsa-miR-149-3p,
hsa-miR-150-5p, hsa-miR-151a-3p, hsa-miR-153-5p, hsa-miR-155-5p, hsa-miR-15a-5p, hsa-miR-16-5p, hsa-miR-17-3p, hsa-miR-17-5p, hsa-miR-181a-5p, hsa-miR-181b-5p, hsa-miR-181c-5p, hsa-miR-181d-5p, hsa-miR-182-5p, hsa-miR-186-3p, hsa-miR-186-5p, hsa-miR-188-3p, hsa-miR-18a-3p, hsa-miR-18a-5p, hsa-miR-18b-5p, hsa-miR-190a-3p, hsa-miR-1910-3p, hsa-miR-1915-3p, hsa-miR-192-5p, hsa-miR-193b-5p, hsa-miR-195-5p,
hsa-miR-196a-3p, hsa-miR-196a-5p, hsa-miR-197-5p, hsa-miR-199a-5p, hsa-miR-199b-5p, hsa-miR-200c-5p, hsa-miR-202-3p, hsa-miR-203a-3p, hsa-miR-203b-5p, hsa-miR-204-5p, hsa-miR-206, hsa-miR-20a-5p, hsa-miR-20b-5p, hsa-miR-21-5p, hsa-miR-210-3p, hsa-miR-2110, hsa-miR-2114-3p, hsa-miR-2116-3p, hsa-miR-212-5p, hsa-miR-214-3p, hsa-miR-215-5p, hsa-miR-217-5p, hsa-miR-218-5p, hsa-miR-22-3p, hsa-miR-221-5p,
hsa-miR-223-3p, hsa-miR-223-5p, hsa-miR-224-5p, hsa-miR-2276-5p, hsa-miR-2277-3p, hsa-miR-2278, hsa-miR-2355-5p, hsa-miR-23a-3p, hsa-miR-24-3p, hsa-miR-2467-5p, hsa-miR-25-3p, hsa-miR-2681-3p, hsa-miR-2682-5p, hsa-miR-26b-5p, hsa-miR-27a-3p, hsa-miR-27a-5p, hsa-miR-27b-3p, hsa-miR-299-5p, hsa-miR-302a-3p, hsa-miR-302b-3p, hsa-miR-302c-3p, hsa-miR-302d-3p, hsa-miR-302e, hsa-miR-3074-3p, hsa-miR-30a-5p,
hsa-miR-30b-3p, hsa-miR-30b-5p, hsa-miR-30c-1-3p, hsa-miR-30c-2-3p, hsa-miR-30c-5p, hsa-miR-30d-5p, hsa-miR-30e-5p, hsa-miR-3121-3p, hsa-miR-3122, hsa-miR-3125, hsa-miR-3126-5p, hsa-miR-3128, hsa-miR-3132, hsa-miR-3133, hsa-miR-3134, hsa-miR-3135b, hsa-miR-3144-5p, hsa-miR-3150a-3p, hsa-miR-3150b-3p, hsa-miR-3154, hsa-miR-3160-3p, hsa-miR-3161, hsa-miR-3162-3p, hsa-miR-3165, hsa-miR-3175,
hsa-miR-3176, hsa-miR-3178, hsa-miR-3188, hsa-miR-3191-3p, hsa-miR-3192-5p, hsa-miR-3194-3p, hsa-miR-3194-5p, hsa-miR-32-5p, hsa-miR-3202, hsa-miR-320a-3p, hsa-miR-323a-5p, hsa-miR-324-5p, hsa-miR-326, hsa-miR-328-3p, hsa-miR-329-3p, hsa-miR-329-5p, hsa-miR-330-5p, hsa-miR-335-5p, hsa-miR-338-3p, hsa-miR-338-5p, hsa-miR-339-3p, hsa-miR-33a-5p, hsa-miR-340-3p, hsa-miR-342-3p, hsa-miR-34a-5p,
hsa-miR-34b-5p, hsa-miR-34c-5p, hsa-miR-3606-3p, hsa-miR-3609, hsa-miR-3613-3p, hsa-miR-362-3p, hsa-miR-363-3p, hsa-miR-363-5p, hsa-miR-3650, hsa-miR-3652, hsa-miR-3662, hsa-miR-3667-5p, hsa-miR-3668, hsa-miR-367-3p, hsa-miR-3672, hsa-miR-3675-3p, hsa-miR-3679-3p, hsa-miR-3688-3p, hsa-miR-3689a-3p, hsa-miR-3689b-3p, hsa-miR-3689c, hsa-miR-3689d, hsa-miR-369-3p, hsa-miR-3691-5p, hsa-miR-3714,
hsa-miR-371a-5p, hsa-miR-372-3p, hsa-miR-372-5p, hsa-miR-373-3p, hsa-miR-374a-5p, hsa-miR-374b-5p, hsa-miR-375-3p, hsa-miR-377-5p, hsa-miR-378a-5p, hsa-miR-378b, hsa-miR-383-3p, hsa-miR-3907, hsa-miR-3910, hsa-miR-3913-5p, hsa-miR-3916, hsa-miR-3919, hsa-miR-3922-3p, hsa-miR-3922-5p, hsa-miR-3924, hsa-miR-3929, hsa-miR-3941, hsa-miR-3943, hsa-miR-3975, hsa-miR-3976, hsa-miR-410-3p,
hsa-miR-423-3p, hsa-miR-423-5p, hsa-miR-424-5p, hsa-miR-4252, hsa-miR-4257, hsa-miR-4259, hsa-miR-4269, hsa-miR-4270, hsa-miR-4271, hsa-miR-4282, hsa-miR-4284, hsa-miR-4286, hsa-miR-4287, hsa-miR-429, hsa-miR-4292, hsa-miR-4293, hsa-miR-4300, hsa-miR-4308, hsa-miR-4316, hsa-miR-4323, hsa-miR-433-3p, hsa-miR-4418, hsa-miR-4422, hsa-miR-4426, hsa-miR-4430,
hsa-miR-4434, hsa-miR-4436a, hsa-miR-4438, hsa-miR-4441, hsa-miR-4458, hsa-miR-4460, hsa-miR-4463, hsa-miR-4464, hsa-miR-4468, hsa-miR-4469, hsa-miR-4470, hsa-miR-4478, hsa-miR-4483, hsa-miR-4486, hsa-miR-4487, hsa-miR-4499, hsa-miR-449a, hsa-miR-449b-5p, hsa-miR-449c-5p, hsa-miR-4500, hsa-miR-4505, hsa-miR-4508, hsa-miR-4509, hsa-miR-450a-1-3p, hsa-miR-450b-5p,
hsa-miR-4511, hsa-miR-4514, hsa-miR-4516, hsa-miR-4525, hsa-miR-4531, hsa-miR-4533, hsa-miR-4534, hsa-miR-4536-5p, hsa-miR-454-5p, hsa-miR-455-3p, hsa-miR-4635, hsa-miR-4640-5p, hsa-miR-4647, hsa-miR-4651, hsa-miR-4652-5p, hsa-miR-4659a-3p, hsa-miR-4659b-3p, hsa-miR-4662a-5p, hsa-miR-4662b, hsa-miR-4663, hsa-miR-4667-5p, hsa-miR-4668-3p, hsa-miR-4676-5p, hsa-miR-4677-3p, hsa-miR-4684-5p,
hsa-miR-4685-3p, hsa-miR-4685-5p, hsa-miR-4690-3p, hsa-miR-4691-5p, hsa-miR-4692, hsa-miR-4695-3p, hsa-miR-4698, hsa-miR-4700-5p, hsa-miR-4701-3p, hsa-miR-4705, hsa-miR-4708-5p, hsa-miR-4709-5p, hsa-miR-4711-3p, hsa-miR-4713-5p, hsa-miR-4716-3p, hsa-miR-4722-5p, hsa-miR-4723-5p, hsa-miR-4725-3p, hsa-miR-4726-5p, hsa-miR-4728-5p, hsa-miR-4731-5p, hsa-miR-4735-3p, hsa-miR-4735-5p, hsa-miR-4739, hsa-miR-4742-5p,
hsa-miR-4744, hsa-miR-4748, hsa-miR-4753-3p, hsa-miR-4753-5p, hsa-miR-4756-3p, hsa-miR-4756-5p, hsa-miR-4757-5p, hsa-miR-4761-5p, hsa-miR-4764-5p, hsa-miR-4768-3p, hsa-miR-4768-5p, hsa-miR-4772-3p, hsa-miR-4773, hsa-miR-4775, hsa-miR-4778-3p, hsa-miR-4784, hsa-miR-4786-5p, hsa-miR-4789-3p, hsa-miR-4789-5p, hsa-miR-4793-3p, hsa-miR-4793-5p, hsa-miR-4797-5p, hsa-miR-4798-3p, hsa-miR-4799-5p, hsa-miR-483-3p,
hsa-miR-485-5p, hsa-miR-486-5p, hsa-miR-488-3p, hsa-miR-490-5p, hsa-miR-494-3p, hsa-miR-495-3p, hsa-miR-496, hsa-miR-497-3p, hsa-miR-499a-3p, hsa-miR-499b-3p, hsa-miR-5000-3p, hsa-miR-5003-3p, hsa-miR-500a-3p, hsa-miR-500a-5p, hsa-miR-500b-3p, hsa-miR-501-5p, hsa-miR-5010-3p, hsa-miR-5010-5p, hsa-miR-5011-5p, hsa-miR-502-5p, hsa-miR-503-5p, hsa-miR-504-5p, hsa-miR-505-3p, hsa-miR-506-3p, hsa-miR-508-3p,
hsa-miR-508-5p, hsa-miR-5089-3p, hsa-miR-5089-5p, hsa-miR-509-3-5p, hsa-miR-509-5p, hsa-miR-5090, hsa-miR-5093, hsa-miR-5094, hsa-miR-512-3p, hsa-miR-513a-3p, hsa-miR-513c-3p, hsa-miR-515-5p, hsa-miR-5186, hsa-miR-5187-5p, hsa-miR-518a-5p, hsa-miR-5190, hsa-miR-5196-3p, hsa-miR-519c-3p, hsa-miR-519d-3p, hsa-miR-519e-5p, hsa-miR-520a-3p, hsa-miR-520b-3p, hsa-miR-520c-3p, hsa-miR-520d-3p, hsa-miR-520e-3p,
hsa-miR-520g-3p, hsa-miR-520h, hsa-miR-524-5p, hsa-miR-526b-3p, hsa-miR-527, hsa-miR-532-3p, hsa-miR-542-3p, hsa-miR-548a-5p, hsa-miR-548ab, hsa-miR-548ac, hsa-miR-548ad-5p, hsa-miR-548ae-5p, hsa-miR-548ah-5p, hsa-miR-548ak, hsa-miR-548am-5p, hsa-miR-548ao-3p, hsa-miR-548ap-5p, hsa-miR-548aq-5p, hsa-miR-548ar-5p, hsa-miR-548as-5p, hsa-miR-548au-3p, hsa-miR-548au-5p, hsa-miR-548av-5p, hsa-miR-548aw, hsa-miR-548ay-5p,
hsa-miR-548b-5p, hsa-miR-548bb-3p, hsa-miR-548bb-5p, hsa-miR-548c-3p, hsa-miR-548c-5p, hsa-miR-548d-3p, hsa-miR-548d-5p, hsa-miR-548e-5p, hsa-miR-548h-3p, hsa-miR-548h-5p, hsa-miR-548i, hsa-miR-548j-5p, hsa-miR-548k, hsa-miR-548l, hsa-miR-548o-3p, hsa-miR-548o-5p, hsa-miR-548w, hsa-miR-548y, hsa-miR-548z, hsa-miR-550b-3p, hsa-miR-558, hsa-miR-5580-3p, hsa-miR-5581-3p, hsa-miR-5586-3p, hsa-miR-5589-5p,
hsa-miR-559, hsa-miR-5590-3p, hsa-miR-5591-5p, hsa-miR-561-5p, hsa-miR-5681b, hsa-miR-5683, hsa-miR-5684, hsa-miR-5685, hsa-miR-5689, hsa-miR-5691, hsa-miR-5692a, hsa-miR-5692b, hsa-miR-5692c, hsa-miR-5698, hsa-miR-5703, hsa-miR-574-5p, hsa-miR-575, hsa-miR-576-3p, hsa-miR-5787, hsa-miR-582-3p, hsa-miR-589-3p, hsa-miR-590-3p, hsa-miR-591, hsa-miR-592, hsa-miR-593-3p,
hsa-miR-599, hsa-miR-603, hsa-miR-605-5p, hsa-miR-6077, hsa-miR-6079, hsa-miR-608, hsa-miR-6083, hsa-miR-6086, hsa-miR-6134, hsa-miR-615-3p, hsa-miR-6165, hsa-miR-619-5p, hsa-miR-625-3p, hsa-miR-625-5p, hsa-miR-627-3p, hsa-miR-637, hsa-miR-640, hsa-miR-642a-5p, hsa-miR-642b-5p, hsa-miR-647, hsa-miR-6499-3p, hsa-miR-6504-3p, hsa-miR-6506-5p, hsa-miR-6508-3p, hsa-miR-6511a-5p,
hsa-miR-6511b-5p, hsa-miR-6512-3p, hsa-miR-6513-3p, hsa-miR-6513-5p, hsa-miR-6515-3p, hsa-miR-6516-5p, hsa-miR-652-3p, hsa-miR-660-3p, hsa-miR-665, hsa-miR-6715b-5p, hsa-miR-6718-5p, hsa-miR-6720-5p, hsa-miR-6726-5p, hsa-miR-6731-3p, hsa-miR-6731-5p, hsa-miR-6732-5p, hsa-miR-6736-3p, hsa-miR-6736-5p, hsa-miR-6741-5p, hsa-miR-6742-3p, hsa-miR-6744-3p, hsa-miR-6745, hsa-miR-6747-3p, hsa-miR-6748-5p, hsa-miR-6749-3p,
hsa-miR-6751-3p, hsa-miR-6752-3p, hsa-miR-6752-5p, hsa-miR-6754-5p, hsa-miR-6755-5p, hsa-miR-6756-5p, hsa-miR-6758-5p, hsa-miR-676-5p, hsa-miR-6760-3p, hsa-miR-6760-5p, hsa-miR-6763-5p, hsa-miR-6764-5p, hsa-miR-6765-5p, hsa-miR-6766-5p, hsa-miR-6769a-3p, hsa-miR-6769a-5p, hsa-miR-6769b-5p, hsa-miR-6770-5p, hsa-miR-6771-3p, hsa-miR-6775-5p, hsa-miR-6776-5p, hsa-miR-6777-3p, hsa-miR-6778-3p, hsa-miR-6779-5p, hsa-miR-6780a-5p,
hsa-miR-6780b-5p, hsa-miR-6783-5p, hsa-miR-6784-5p, hsa-miR-6785-5p, hsa-miR-6787-3p, hsa-miR-6788-5p, hsa-miR-6790-3p, hsa-miR-6791-3p, hsa-miR-6791-5p, hsa-miR-6792-3p, hsa-miR-6792-5p, hsa-miR-6793-3p, hsa-miR-6794-5p, hsa-miR-6795-5p, hsa-miR-6797-5p, hsa-miR-6798-5p, hsa-miR-6799-5p, hsa-miR-6801-3p, hsa-miR-6805-3p, hsa-miR-6806-5p, hsa-miR-6807-3p, hsa-miR-6807-5p, hsa-miR-6808-5p, hsa-miR-6810-3p, hsa-miR-6810-5p,
hsa-miR-6811-5p, hsa-miR-6813-3p, hsa-miR-6814-5p, hsa-miR-6815-3p, hsa-miR-6817-3p, hsa-miR-6818-3p, hsa-miR-6818-5p, hsa-miR-6821-3p, hsa-miR-6825-5p, hsa-miR-6827-3p, hsa-miR-6829-3p, hsa-miR-6833-3p, hsa-miR-6836-3p, hsa-miR-6837-5p, hsa-miR-6840-3p, hsa-miR-6842-3p, hsa-miR-6842-5p, hsa-miR-6845-3p, hsa-miR-6847-5p, hsa-miR-6849-3p, hsa-miR-6851-5p, hsa-miR-6852-5p, hsa-miR-6853-5p, hsa-miR-6856-5p, hsa-miR-6858-3p,
hsa-miR-6859-5p, hsa-miR-6864-3p, hsa-miR-6866-5p, hsa-miR-6867-3p, hsa-miR-6867-5p, hsa-miR-6870-5p, hsa-miR-6873-3p, hsa-miR-6875-3p, hsa-miR-6875-5p, hsa-miR-6878-3p, hsa-miR-6878-5p, hsa-miR-6880-5p, hsa-miR-6883-3p, hsa-miR-6883-5p, hsa-miR-6884-3p, hsa-miR-6884-5p, hsa-miR-6887-5p, hsa-miR-6890-3p, hsa-miR-6892-3p, hsa-miR-6893-5p, hsa-miR-6894-5p, hsa-miR-6895-3p, hsa-miR-7-5p, hsa-miR-7106-5p, hsa-miR-7107-5p,
hsa-miR-7110-3p, hsa-miR-7110-5p, hsa-miR-7111-5p, hsa-miR-7113-3p, hsa-miR-7113-5p, hsa-miR-7151-3p, hsa-miR-7152-3p, hsa-miR-7153-5p, hsa-miR-7154-3p, hsa-miR-7155-5p, hsa-miR-744-5p, hsa-miR-7515, hsa-miR-759, hsa-miR-765, hsa-miR-766-3p, hsa-miR-766-5p, hsa-miR-7703, hsa-miR-7845-5p, hsa-miR-7847-3p, hsa-miR-7850-5p, hsa-miR-7977, hsa-miR-8054, hsa-miR-8055, hsa-miR-8063, hsa-miR-8065,
hsa-miR-8068, hsa-miR-8071, hsa-miR-8073, hsa-miR-8079, hsa-miR-8082, hsa-miR-8085, hsa-miR-8089, hsa-miR-8485, hsa-miR-873-3p, hsa-miR-876-3p, hsa-miR-877-3p, hsa-miR-877-5p, hsa-miR-887-5p, hsa-miR-889-3p, hsa-miR-9-3p, hsa-miR-9-5p, hsa-miR-920, hsa-miR-92a-3p, hsa-miR-92b-3p, hsa-miR-93-5p, hsa-miR-935, hsa-miR-939-5p, hsa-miR-940, hsa-miR-942-5p, hsa-miR-96-5p,
hsa-miR-98-5p

microRNA set: cellular response to interleukin-1 (GO:0071347)
